# NADPH dehydrogenase activity

Organism: Candida parapsilosis CDC317
Source: Gene Ontology annotations
Aspect: molecular function
Evidence codes: IEA electronic annotation

Catalysis of the reaction: NADPH + H+ + acceptor = NADP+ + reduced acceptor.

Genes annotated directly (2):
- CPAR2_207830 (uncharacterized protein): enables, IEA
- OYE32 (Oye32p): enables, IEA

Identifier: GO:0003959
Parent terms: is a oxidoreductase activity, acting on NAD(P)H
